Organism: Gallus gallus
Source: Gene Ontology annotations
Aspect: biological process
Evidence codes: IEA electronic annotation; IMP mutant phenotype; ISS sequence or structural similarity

Genes annotated directly (2):
- TBX3 (T-box transcription factor 3): involved in, IEA; ISS
- GNRH1 (gonadotropin releasing hormone 1): involved in, IMP PMID:3282021

GO term: luteinizing hormone secretion
The regulated release of luteinizing hormone, a gonadotropic glycoprotein hormone secreted by the anterior pituitary.
Identifier: GO:0032275
Parent terms: is a gonadotropin secretion
